Organism: Homo sapiens
Source: miEAA, GO Annotations indirect mature

microRNAs (5):
hsa-miR-186-5p, hsa-miR-32-5p, hsa-miR-375-3p, hsa-miR-92a-3p, hsa-miR-92b-3p

microRNA set: phosphopantothenate--cysteine ligase activity (GO:0004632)
